SOX12
Homo sapiens, miEAA, miRTarBase mature

microRNAs (38):
- hsa-miR-658
- hsa-miR-5699-3p
- hsa-miR-30d-5p
- hsa-miR-874-5p
- hsa-miR-665
- hsa-miR-29b-2-5p
- hsa-miR-6798-5p
- hsa-miR-129-5p
- hsa-miR-4463
- hsa-miR-30e-5p
- hsa-miR-4494
- hsa-miR-6805-5p
- hsa-miR-18a-5p
- hsa-miR-3184-5p
- hsa-miR-4490
- hsa-miR-1268a
- hsa-miR-1324
- hsa-miR-4312
- hsa-miR-7846-3p
- hsa-miR-4735-3p
- hsa-miR-296-5p
- hsa-miR-29b-3p
- hsa-miR-302a-5p
- hsa-miR-2355-5p
- hsa-miR-30b-5p
- hsa-miR-30c-5p
- hsa-miR-4421
- hsa-miR-6773-5p
- hsa-miR-541-3p
- hsa-miR-6724-5p
- hsa-miR-654-5p
- hsa-miR-6756-5p
- hsa-miR-423-5p
- hsa-miR-30a-5p
- hsa-miR-6748-3p
- hsa-miR-18b-5p
- hsa-miR-4779
- hsa-miR-6766-5p
